# holoprosencephaly 10

Organism: Homo sapiens
Source: GenCC gene-disease validity submissions

Genes (1):
- DISP1 (dispatched RND transporter family member 1): limited (autosomal dominant, G2P) PMID:19184110 PMID:38529886; moderate (autosomal recessive, G2P) PMID:12372301 PMID:12421714

Identifier: MONDO:0976262
